Fanconi anemia complementation group S
Xenopus laevis, Alliance of Genome Resources disease annotations

A Fanconi anemia characterized by developmental delay apparent from infancy, short stature, microcephaly, and coarse dysmorphic features that has material basis in compound heterozygous or homozygous mutation in the BRCA1 gene on chromosome 17q21.

Identifier: DOID:0060979
Synonyms: FANCS
Parent terms: is a autosomal recessive disease; is a Fanconi anemia
Evidence codes: IEA electronic annotation

Associated genes (1):
- brca1.L (breast cancer 1 L homeolog): implicated via orthology, IEA based on BRCA1 (Hsa)
